regulation of defense response to bacterium (GO:1900424)
Caenorhabditis elegans, WormEnrichr library Coexpression Predicted GO Biological Process 2018

Set type: genes predicted for the term from their co-expression with genes already linked to it

Genes (173):
aat-5, abts-3, acy-1, acy-3, aex-3, alg-1, apl-1, asd-2, atgp-1, avr-14, B0198.3, bar-1, blmp-1, bug-1, camt-1, cca-1, ccb-1, ccch-1, cdk-14, cdka-1, ceh-18, cfi-1, che-12, che-3, ckr-2,
clip-1, cpna-5, daf-5, deb-1, dep-1, dgk-1, dlk-1, dop-5, dsh-1, dyc-1, dyn-1, efn-2, egl-10, egl-13, egl-15, egl-19, egl-2, egl-30, egl-44, egl-8, eps-8, exc-5, exc-7, F10E7.9, F21D12.3,
F43B10.1, F54D1.6, feh-1, frm-3, gar-2, gar-3, gbb-1, gid-2, gpa-7, gpb-1, gpcp-1, gsa-1, hda-4, hif-1, hlb-1, hlh-30, ida-1, iff-2, ist-1, jmjd-3.1, jnk-1, jph-1, kcc-2, kin-1, kin-2,
kin-20, kin-29, kin-36, klc-2, klu-1, ldb-1, let-756, lgc-39, lin-14, lin-2, lin-59, mab-31, mca-2, mec-1, mgl-2, mlk-1, mrp-1, nep-2, nhr-3, nlg-1, olrn-1, pat-12, pat-2, pde-1, pde-4,
pdfr-1, plc-1, plx-2, pry-1, ptb-1, ptl-1, ptp-3, qui-1, ras-1, rbf-1, rei-2, rfip-1, rig-6, rpl-11.2, sad-1, saeg-1, sek-1, sem-4, set-30, shn-1, slo-1, slo-2, sma-9, snf-11, snt-4,
soc-2, sup-12, sup-37, svh-5, syd-1, tag-180, tag-343, tax-6, tmc-1, tom-1, tpa-1, trk-1, trp-2, twk-8, uig-1, unc-10, unc-103, unc-104, unc-115, unc-13, unc-14, unc-16, unc-18, unc-2, unc-36,
unc-41, unc-43, unc-44, unc-49, unc-51, unc-53, unc-64, unc-68, unc-7, unc-70, unc-73, unc-79, unc-80, unc-82, unc-83, unc-9, unc-96, vab-3, vhp-1, zag-1, ZC190.4, zfh-2, zfp-1
